GO term: mitochondrial transcription factor activity
Species: Candida albicans SC5314
Database: Gene Ontology annotations
Description: Interacting with the mitochondrial promoter DNA to modulate transcription by the mitochondrial RNA polymerase.
Identifier: GO:0034246
Synonyms: mitochondrial polymerase transcription factor activity; mitochondrial RNA polymerase binding promoter specificity activity; mitochondrial RNA polymerase core promoter proximal region sequence-specific DNA binding transcription factor activity; mitochondrial RNA polymerase core promoter sequence-specific DNA binding transcription factor activity; mitochondrial RNA polymerase transcription factor activity, sequence-specific DNA binding; mitochondrial sequence-specific DNA binding transcription factor activity
Parent terms: is a transcription regulator activity
Aspect: molecular function
Evidence codes: IBA biological aspect of ancestor

Genes annotated directly (1):
- CAALFM_C202120WA (RNA polymerase specificity factor): enables, IBA
